Organism: Homo sapiens
Source: Human Protein Atlas (part 2 of 2)

Genes, continued:
- CCDC146 (coiled-coil domain containing 146): (cell type enhanced, 400.8 nCPM)
- PROX2: (cell type enhanced, 15.0 nCPM)
- CNGB3: (group enriched, 297.5 nCPM)
- ZSCAN31: (cell type enhanced, 71.9 nCPM)
- UCN: (cell type enhanced, 9.4 nCPM)
- ACTC1: (group enriched, 412.2 nCPM)
- PFKFB2: (cell type enhanced, 199.7 nCPM)
- ASB14: (cell type enhanced, 177.8 nCPM)
- PROKR2: (group enriched, 37.8 nCPM)
- NUP54: (cell type enhanced, 268.3 nCPM)
- ZNF460: (cell type enhanced, 94.3 nCPM)
- ZKSCAN4: (cell type enhanced, 27.5 nCPM)
- PGR: (cell type enhanced, 348.9 nCPM)
- ABCC11 (ATP binding cassette subfamily C member 11): (cell type enhanced, 554.5 nCPM)
- MASP1: (cell type enhanced, 60.7 nCPM)
- KBTBD12: (cell type enhanced, 103.9 nCPM)
- ENSG00000144785: (cell type enhanced, 35.2 nCPM)
- SLC9A7: (cell type enhanced, 219.2 nCPM)
- INSYN2A: (cell type enhanced, 79.7 nCPM)
- LRRC24: (cell type enhanced, 29.7 nCPM)
- SYNM: (cell type enhanced, 129.4 nCPM)
- TRIM61: (group enriched, 78.2 nCPM)
- GCFC2: (cell type enhanced, 216.6 nCPM)
- GABPA: (cell type enhanced, 164.8 nCPM)
- ETFBKMT: (cell type enhanced, 37.0 nCPM)
- ZNF596: (cell type enhanced, 81.4 nCPM)
- AMZ1: (cell type enhanced, 136.4 nCPM)
- SHC4: (cell type enhanced, 254.6 nCPM)
- RNF111: (cell type enhanced, 869.1 nCPM)
- RABGAP1L: (cell type enhanced, 1614.3 nCPM)
- LRRTM2: (cell type enhanced, 72.4 nCPM)
- ENSG00000291239: (group enriched, 9.0 nCPM)
- DPF3: (cell type enhanced, 739.1 nCPM)
- DNAJB4: (cell type enhanced, 21.9 nCPM)
- ACTMAP: (cell type enhanced, 80.4 nCPM)
- PPP1R12B (protein phosphatase 1 regulatory subunit 12B): (cell type enhanced, 2070.1 nCPM)
- RHBDL2 (rhomboid like 2): (cell type enhanced, 123.4 nCPM)
- TENM2: (cell type enhanced, 730.4 nCPM)
- HACD4: (cell type enhanced, 95.6 nCPM)
- TRHR: (group enriched, 21.6 nCPM)
- CYP2J2: (cell type enhanced, 306.1 nCPM)
- SLC6A7: (cell type enhanced, 21.1 nCPM)
- ZNF732: (cell type enhanced, 11.1 nCPM)
- PDGFRL (platelet derived growth factor receptor like): (cell type enhanced, 70.7 nCPM)
- NCOA6: (cell type enhanced, 369.1 nCPM)
- KBTBD13: (cell type enhanced, 5.6 nCPM)
- FSTL1 (follistatin like 1): (cell type enhanced, 720.3 nCPM)
- ASB16: (cell type enhanced, 25.9 nCPM)
- TSPAN18: (cell type enhanced, 61.0 nCPM)
- DAND5: (cell type enhanced, 37.3 nCPM)
- NBN: (cell type enhanced, 1314.0 nCPM)
- USP50: (cell type enhanced, 105.3 nCPM)
- MAP3K20: (cell type enhanced, 463.9 nCPM)
- CD36: (cell type enhanced, 1067.0 nCPM)
- GRB14: (cell type enhanced, 148.6 nCPM)
- BORA: (cell type enhanced, 28.8 nCPM)
- CASQ2: (cell type enhanced, 300.7 nCPM)
- CBR4: (cell type enriched, 5958.1 nCPM)
- MYL2: (group enriched, 224.4 nCPM)
- CRIP3: (cell type enhanced, 8.1 nCPM)
- NAV1: (cell type enhanced, 433.6 nCPM)
- BMPR1A: (cell type enhanced, 587.2 nCPM)
- XPR1: (cell type enhanced, 580.2 nCPM)
- AUNIP: (cell type enhanced, 75.4 nCPM)
- NKIRAS1: (cell type enhanced, 115.9 nCPM)
- FHL2 (four and a half LIM domains 2): (cell type enhanced, 3363.2 nCPM)
- EEF1AKMT3: (cell type enhanced, 6.2 nCPM)
- ENSG00000284512: (cell type enhanced, 20.1 nCPM)
- LDAF1: (cell type enhanced, 71.8 nCPM)
- KARS1: (cell type enhanced, 269.0 nCPM)
- CCDC39: (group enriched, 282.7 nCPM)
- STYXL2: (cell type enhanced, 59.1 nCPM)
- MAP3K15 (mitogen-activated protein kinase kinase kinase 15): (cell type enhanced, 57.6 nCPM)
- GAB1: (cell type enhanced, 586.8 nCPM)
- ANKRD27: (cell type enhanced, 167.6 nCPM)
- CCNI2: (cell type enhanced, 10.9 nCPM)
- ENSG00000289258: (cell type enriched, 13.3 nCPM)
- ZNF382: (cell type enhanced, 63.8 nCPM)
- WNT11 (Wnt family member 11): (cell type enhanced, 9.6 nCPM)
- MAK16 (MAK16 homolog): (cell type enhanced, 53.6 nCPM)
- TRPM7: (cell type enhanced, 833.5 nCPM)
- SHBG: (group enriched, 782.6 nCPM)
- ALX3: (cell type enhanced, 10.4 nCPM)
- ZNF135: (cell type enhanced, 124.4 nCPM)
- EOGT (EGF domain specific O-linked N-acetylglucosamine transferase): (cell type enhanced, 141.1 nCPM)
- TXLNB: (group enriched, 53.8 nCPM)
- GOLGA8O: (cell type enhanced, 1.5 nCPM)
- ADAMTSL5: (cell type enhanced, 41.0 nCPM)
- PPM1K: (cell type enhanced, 289.5 nCPM)
- ZFP69: (cell type enriched, 73.9 nCPM)
- ZSCAN2: (cell type enhanced, 30.3 nCPM)
- NDRG4: (cell type enhanced, 264.1 nCPM)
- CDSN: (cell type enhanced, 2.9 nCPM)
- FHOD3: (cell type enhanced, 1181.2 nCPM)
- RASA1: (cell type enhanced, 955.6 nCPM)
- KLHL38: (group enriched, 44.1 nCPM)
- NPHP3-ACAD11: (group enriched, 410.1 nCPM)
- SPDYE2B: (cell type enhanced, 16.5 nCPM)
- REDIC1: (cell type enhanced, 205.2 nCPM)
- SLC5A2: (cell type enhanced, 33.4 nCPM)
- USP13: (cell type enhanced, 57.3 nCPM)
- JPH2: (cell type enhanced, 138.3 nCPM)
- ASPN (asporin): (cell type enhanced, 39.2 nCPM)
- MATR3: (cell type enhanced, 15.5 nCPM)
- STRADA: (cell type enhanced, 74.7 nCPM)
- LDLRAD2: (cell type enhanced, 108.3 nCPM)
- NEK11: (cell type enhanced, 375.7 nCPM)
- COL23A1 (collagen type XXIII alpha 1 chain): (cell type enhanced, 153.3 nCPM)
- SPRN: (cell type enhanced, 4.0 nCPM)
- SMCO3: (group enriched, 27.6 nCPM)
- CBLB: (cell type enhanced, 1315.0 nCPM)
- ZNF606 (zinc finger protein 606): (cell type enriched, 397.8 nCPM)
- NUDT17: (cell type enhanced, 10.6 nCPM)
- ACOT2: (cell type enhanced, 53.8 nCPM)
- LRTM1: (cell type enhanced, 41.7 nCPM)
- SPEG: (cell type enhanced, 86.3 nCPM)
- NID1: (cell type enhanced, 295.2 nCPM)
- FAM217A: (group enriched, 217.6 nCPM)
- TRPM4 (transient receptor potential cation channel subfamily M member 4): (cell type enhanced, 119.1 nCPM)
- PUS10: (cell type enhanced, 95.7 nCPM)
- TSNAXIP1: (cell type enhanced, 34.7 nCPM)
- CPHXL2: (cell type enhanced, 30.9 nCPM)
- KLHL28: (cell type enhanced, 618.8 nCPM)
- SZT2: (cell type enhanced, 116.0 nCPM)
- ERCC6L: (cell type enhanced, 32.1 nCPM)
- NBPF8: (cell type enhanced, 52.3 nCPM)
- OMG: (cell type enhanced, 204.4 nCPM)
- CCDC9B (coiled-coil domain containing 9B): (cell type enhanced, 43.0 nCPM)
- UBA5: (cell type enhanced, 259.7 nCPM)
- ZNF789: (cell type enhanced, 132.0 nCPM)
- GJA3: (cell type enhanced, 11.1 nCPM)
- ABI3BP: (cell type enhanced, 371.6 nCPM)
- GAB3: (cell type enhanced, 203.5 nCPM)
- PXDNL: (cell type enhanced, 902.6 nCPM)
- ORC4: (cell type enhanced, 344.6 nCPM)
- TUBB6: (cell type enhanced, 321.8 nCPM)
- KCNC1: (cell type enhanced, 48.7 nCPM)
- TRDN: (group enriched, 11282.5 nCPM)
- BFSP1: (cell type enhanced, 12.5 nCPM)
- ACOT6: (cell type enhanced, 28.0 nCPM)
- PIP5K1B: (cell type enhanced, 1225.2 nCPM)
- ZRANB3: (cell type enhanced, 386.9 nCPM)
- CAMK2B (calcium/calmodulin dependent protein kinase II beta): (cell type enhanced, 116.7 nCPM)
- B3GALNT1: (cell type enhanced, 138.1 nCPM)
- NMD3: (cell type enhanced, 617.6 nCPM)
- ZNF208: (cell type enhanced, 180.8 nCPM)
- PLCG1: (cell type enhanced, 117.3 nCPM)
- MVK (mevalonate kinase): (cell type enhanced, 72.6 nCPM)
- OVOL2 (ovo like zinc finger 2): (cell type enhanced, 204.3 nCPM)
- ZNF680: (cell type enhanced, 169.5 nCPM)
- HADHB (hydroxyacyl-CoA dehydrogenase trifunctional multienzyme complex subunit beta): (cell type enhanced, 476.8 nCPM)
- FBN2: (cell type enhanced, 232.1 nCPM)
- MAST2: (cell type enhanced, 352.0 nCPM)
- GPR61: (cell type enhanced, 9.6 nCPM)
- ZNF490: (cell type enhanced, 210.3 nCPM)
- KCTD2: (cell type enhanced, 194.2 nCPM)
- SLAMF8: (cell type enhanced, 17.8 nCPM)
- RAB23: (cell type enhanced, 42.9 nCPM)
- ADPRH: (cell type enhanced, 14.1 nCPM)
- HACD1: (cell type enhanced, 115.5 nCPM)
- SLC9A5 (solute carrier family 9 member A5): (cell type enhanced, 69.8 nCPM)
- DBNDD1 (dysbindin domain containing 1): (cell type enhanced, 45.9 nCPM)
- ECT2L: (cell type enhanced, 971.2 nCPM)
- SLC30A3 (solute carrier family 30 member 3): (cell type enhanced, 134.0 nCPM)
- PTP4A3: (cell type enhanced, 12.6 nCPM)
- TCF23: (cell type enhanced, 6.6 nCPM)
- COL10A1: (cell type enhanced, 587.1 nCPM)
- MIB1: (cell type enhanced, 2576.9 nCPM)
- CDC26 (cell division cycle 26): (cell type enhanced, 59.4 nCPM)
- TBC1D4: (cell type enhanced, 601.2 nCPM)
- RGPD2: (cell type enhanced, 21.9 nCPM)
- TRMT13: (cell type enhanced, 133.7 nCPM)
- ENSG00000276302: (cell type enhanced, 4.5 nCPM)
- ZNF2: (cell type enhanced, 45.8 nCPM)
- TUBGCP2: (cell type enhanced, 259.6 nCPM)
- TAF10: (cell type enhanced, 156.2 nCPM)
- ST8SIA2 (ST8 alpha-N-acetyl-neuraminide alpha-2,8-sialyltransferase 2): (cell type enhanced, 4.7 nCPM)
- ANGPT2 (angiopoietin 2): (cell type enhanced, 198.1 nCPM)
- SPDYE6 (speedy/RINGO cell cycle regulator family member E6): (cell type enhanced, 22.6 nCPM)
- RILPL1: (cell type enhanced, 141.4 nCPM)
- ZNF213: (cell type enhanced, 83.7 nCPM)
- TXNDC9: (cell type enhanced, 143.1 nCPM)
- GMNC (geminin coiled-coil domain containing): (cell type enhanced, 78.0 nCPM)
- ZDHHC11B (zDHHC palmitoyltransferase 11B (putative)): (cell type enhanced, 86.8 nCPM)
- RNF207: (cell type enhanced, 178.5 nCPM)
- FREM3: (cell type enhanced, 85.4 nCPM)
- C1orf105: (group enriched, 87.0 nCPM)
- CCDC159: (group enriched, 199.1 nCPM)
- PRKAA2: (cell type enhanced, 389.7 nCPM)
- RNF150: (cell type enhanced, 671.9 nCPM)
- FBXL22: (cell type enhanced, 29.6 nCPM)
- MYL5: (group enriched, 445.1 nCPM)
- ZFP28: (cell type enhanced, 23.5 nCPM)
- RXFP2: (cell type enhanced, 4.3 nCPM)
- CD160: (cell type enhanced, 27.5 nCPM)
- SLC22A4: (cell type enhanced, 440.3 nCPM)
- UNC45B: (group enriched, 48.0 nCPM)
- ZBTB25: (cell type enhanced, 210.0 nCPM)
- ASAH2: (group enriched, 8.7 nCPM)
- PDE3A: (cell type enhanced, 4516.2 nCPM)
- NEBL: (cell type enhanced, 3558.9 nCPM)
- MPP2: (cell type enhanced, 38.3 nCPM)
- LRRTM3: (cell type enriched, 7362.5 nCPM)
- ZNF397 (zinc finger protein 397): (cell type enhanced, 349.6 nCPM)
- ZNF808: (cell type enhanced, 81.0 nCPM)
- SNX22: (cell type enhanced, 51.9 nCPM)
- HTR4: (cell type enhanced, 359.4 nCPM)
- TMOD1: (cell type enhanced, 175.1 nCPM)
- NKX2-5: (cell type enriched, 20.1 nCPM)
- CATSPERT: (cell type enhanced, 104.2 nCPM)
- BCL2L2: (cell type enriched, 354.4 nCPM)
- PLCXD3: (cell type enhanced, 694.2 nCPM)
- ENO4: (cell type enhanced, 116.3 nCPM)
- GNPTAB: (cell type enhanced, 771.1 nCPM)
- DGLUCY: (cell type enhanced, 461.6 nCPM)
- CCDC27: (cell type enhanced, 27.1 nCPM)
- ZNF154: (cell type enhanced, 84.4 nCPM)
- MFSD11: (cell type enhanced, 234.9 nCPM)
- GPR68: (cell type enhanced, 28.8 nCPM)
- ARHGEF33: (cell type enhanced, 37.4 nCPM)
- POLR3G: (cell type enhanced, 67.5 nCPM)
- RPA3: (cell type enhanced, 644.8 nCPM)
- SERHL2: (cell type enhanced, 49.9 nCPM)
- ERAP1 (endoplasmic reticulum aminopeptidase 1): (group enriched, 643.9 nCPM)
- GRIP2: (cell type enhanced, 105.3 nCPM)
- PRDM16: (cell type enhanced, 202.9 nCPM)
- SGCD: (cell type enhanced, 2865.4 nCPM)
- DENND6A (DENN domain containing 6A): (cell type enhanced, 250.5 nCPM)
- BORCS8: (cell type enhanced, 1.9 nCPM)
- PCSK1: (group enriched, 108.3 nCPM)
- ARPC4: (cell type enhanced, 23.1 nCPM)
- TSLIG3A: (cell type enhanced, 345.9 nCPM)
- PDZRN3: (cell type enhanced, 1323.3 nCPM)
- WDR12: (cell type enhanced, 397.9 nCPM)
- ACOT1: (cell type enhanced, 12.7 nCPM)
- WDSUB1: (cell type enhanced, 211.8 nCPM)
- HSPB7 (heat shock protein family B (small) member 7): (cell type enhanced, 493.7 nCPM)
- C17orf78 (chromosome 17 open reading frame 78): (cell type enhanced, 1.9 nCPM)
- C11orf65: (cell type enhanced, 194.2 nCPM)
- CKAP4: (cell type enhanced, 300.5 nCPM)
- NCAPD3: (cell type enhanced, 110.2 nCPM)
- MARS1: (cell type enhanced, 249.5 nCPM)
- NPIPA9: (cell type enhanced, 2.0 nCPM)
- HTR2B: (cell type enhanced, 72.0 nCPM)
- ZNF404: (cell type enhanced, 60.3 nCPM)
- NT5C1B-RDH14: (group enriched, 108.1 nCPM)
- ZNF674: (cell type enhanced, 58.0 nCPM)
- ASB15: (group enriched, 412.8 nCPM)
- CEMIP: (cell type enhanced, 164.0 nCPM)
- LRTOMT: (cell type enhanced, 51.6 nCPM)
- UCHL5: (cell type enhanced, 168.6 nCPM)
- ARPIN-AP3S2: (cell type enhanced, 1.7 nCPM)
- C1QTNF9B: (cell type enhanced, 3.3 nCPM)
- FAM186B: (group enriched, 100.3 nCPM)
- DEAF1: (cell type enhanced, 220.8 nCPM)
- PPP1R13L: (cell type enhanced, 259.4 nCPM)
- VLDLR: (cell type enhanced, 220.3 nCPM)
- KCND3: (cell type enhanced, 239.0 nCPM)
- PPP1R3A: (group enriched, 154.5 nCPM)
- TECRL: (group enriched, 1358.6 nCPM)
- DDIAS: (cell type enhanced, 55.5 nCPM)
- C14orf180: (cell type enhanced, 8.2 nCPM)
- DHODH: (cell type enhanced, 42.4 nCPM)
- USP31 (ubiquitin specific peptidase 31): (cell type enhanced, 180.3 nCPM)
- PRKG1: (cell type enhanced, 1895.3 nCPM)
- SFRP4: (cell type enhanced, 193.8 nCPM)
- EYA4: (cell type enhanced, 429.9 nCPM)
- ZNF850: (cell type enhanced, 96.8 nCPM)
- COMMD5: (cell type enhanced, 95.3 nCPM)
- FGF7: (cell type enhanced, 65.8 nCPM)
- OR6C4: (cell type enriched, 4.2 nCPM)
- RBM7: (cell type enhanced, 63.6 nCPM)
- GUCY2C: (cell type enhanced, 472.7 nCPM)
- POC1B-GALNT4: (cell type enhanced, 1.9 nCPM)
- RECQL5: (cell type enhanced, 75.5 nCPM)
- FAM184B: (cell type enhanced, 72.1 nCPM)
- ENSG00000280778: (cell type enhanced, 2.8 nCPM)
- ZHX1: (cell type enhanced, 11.3 nCPM)
- BDNF: (cell type enhanced, 78.4 nCPM)
- ZGPAT: (cell type enhanced, 30.8 nCPM)
- ENSG00000258529: (cell type enhanced, 3.8 nCPM)
- SERINC4: (cell type enhanced, 19.8 nCPM)
- ENSG00000272104: (group enriched, 36.4 nCPM)
- NLRC4: (group enriched, 139.4 nCPM)
- ENSG00000268533: (cell type enhanced, 19.3 nCPM)
- PM20D1: (cell type enhanced, 64.9 nCPM)
- MYO18A: (cell type enhanced, 239.1 nCPM)
- KLHL7: (cell type enhanced, 302.5 nCPM)
- ZSCAN30: (cell type enhanced, 79.5 nCPM)
- ITGA7: (cell type enriched, 2187.9 nCPM)
- TYW1: (cell type enhanced, 350.0 nCPM)
- TEX54: (cell type enhanced, 6.0 nCPM)
- ZNF676: (cell type enhanced, 13.6 nCPM)
- KLHL31: (group enriched, 1297.9 nCPM)
- CLUH: (cell type enhanced, 225.8 nCPM)
- SEMA5B: (cell type enhanced, 28.4 nCPM)
- MPP3: (cell type enhanced, 357.9 nCPM)
- AKAP6: (cell type enhanced, 1494.9 nCPM)
- SLC35A3: (cell type enhanced, 19.6 nCPM)
- SYDE2: (cell type enhanced, 136.7 nCPM)
- CRLF1: (cell type enhanced, 310.3 nCPM)
- C3orf49: (cell type enhanced, 43.2 nCPM)
- PLCL1 (phospholipase C like 1 (inactive)): (cell type enhanced, 1222.6 nCPM)
- GDPD2: (cell type enhanced, 11.6 nCPM)
- LBHD1: (cell type enhanced, 159.0 nCPM)
- ANKRD2 (ankyrin repeat domain 2): (group enriched, 62.4 nCPM)
- SYNPO2: (cell type enhanced, 1047.2 nCPM)
- SYNPO2L: (group enriched, 194.9 nCPM)
- GPR22: (cell type enhanced, 8.5 nCPM)
- ZNF550: (cell type enriched, 103.7 nCPM)
- DHRS7C: (cell type enhanced, 4.2 nCPM)
- MRFAP1L2: (cell type enhanced, 50.7 nCPM)
- SPDYE10: (cell type enhanced, 16.5 nCPM)
- BCO2: (cell type enhanced, 142.9 nCPM)
- CTNNA3: (group enriched, 3863.2 nCPM)
- RGS6: (cell type enhanced, 601.5 nCPM)
- CTXN2: (cell type enriched, 37.2 nCPM)
- SLC16A4: (cell type enhanced, 160.5 nCPM)
- LRRC2: (cell type enhanced, 177.0 nCPM)
- SAMD4A: (cell type enhanced, 972.0 nCPM)
- MAPK4: (cell type enhanced, 189.3 nCPM)
- ROR1: (cell type enhanced, 921.4 nCPM)
- SPTBN5: (cell type enriched, 773.4 nCPM)
- TBX20: (group enriched, 533.3 nCPM)
- SLC8A1: (group enriched, 14581.0 nCPM)
- GCOM1: (cell type enhanced, 38.5 nCPM)
- NRAP: (group enriched, 632.9 nCPM)
- PPP1R14C: (cell type enhanced, 140.3 nCPM)
- CHST7: (cell type enhanced, 41.1 nCPM)
- TEX10: (cell type enhanced, 136.6 nCPM)
- SLC16A7 (solute carrier family 16 member 7): (cell type enhanced, 506.0 nCPM)
- ZCCHC17: (cell type enhanced, 339.7 nCPM)
- SMIM18: (cell type enhanced, 12.8 nCPM)
- PARP10: (cell type enhanced, 153.4 nCPM)
- FRS3: (cell type enhanced, 30.9 nCPM)
- ZNF189: (cell type enhanced, 105.6 nCPM)
- PKP2: (cell type enhanced, 661.1 nCPM)
- TTN: (group enriched, 24623.7 nCPM)
- FDXACB1: (group enriched, 13.1 nCPM)
- TLL2: (cell type enhanced, 16.9 nCPM)
- ZNF503: (cell type enhanced, 1.3 nCPM)
- WDR88: (cell type enhanced, 31.6 nCPM)
- MYOM2 (myomesin 2): (group enriched, 417.0 nCPM)
- CDH13: (cell type enhanced, 1834.5 nCPM)
- PDE5A: (cell type enhanced, 588.8 nCPM)
- ZNF648 (zinc finger protein 648): (cell type enhanced, 7.1 nCPM)
- ST20-MTHFS: (cell type enhanced, 1.3 nCPM)
- KIF21A: (cell type enhanced, 496.6 nCPM)
- LARGE1 (LARGE xylosyl- and glucuronyltransferase 1): (cell type enhanced, 1421.2 nCPM)
- HABP2: (cell type enhanced, 81.1 nCPM)
- PZP: (cell type enhanced, 199.7 nCPM)
- COQ10A: (cell type enhanced, 122.1 nCPM)
- DGAT2L6: (cell type enhanced, 4.1 nCPM)
- ZNF843: (cell type enhanced, 7.8 nCPM)
- TBX5: (cell type enhanced, 174.1 nCPM)
- NUDT4: (cell type enhanced, 590.9 nCPM)
- FLACC1: (cell type enhanced, 66.7 nCPM)
- TNNT2: (group enriched, 198.7 nCPM)
- PTRH2: (cell type enhanced, 203.0 nCPM)
- ABHD12: (cell type enhanced, 325.2 nCPM)
- RSKR: (cell type enhanced, 16.5 nCPM)
- BCS1L: (cell type enhanced, 48.0 nCPM)
- CAMK2D: (cell type enhanced, 966.3 nCPM)
- CERS5: (cell type enhanced, 187.5 nCPM)
- CCNB1IP1: (cell type enhanced, 453.3 nCPM)
- ADCY5: (cell type enhanced, 313.3 nCPM)
- HERC3: (cell type enriched, 322.5 nCPM)
- CCR9 (C-C motif chemokine receptor 9): (cell type enhanced, 17.7 nCPM)
- ZNF728: (cell type enhanced, 41.2 nCPM)
- BLM: (cell type enhanced, 65.9 nCPM)
- ENTREP1: (cell type enhanced, 179.5 nCPM)
- SLC26A5: (cell type enhanced, 87.0 nCPM)
- MYH7B: (group enriched, 309.2 nCPM)
- LAMA4: (cell type enhanced, 272.2 nCPM)
- SLC24A5: (cell type enhanced, 41.5 nCPM)
- ZBED8 (zinc finger BED-type containing 8): (cell type enhanced, 31.7 nCPM)
- C1QL3: (cell type enhanced, 16.0 nCPM)
- CRLF3: (cell type enhanced, 274.4 nCPM)
- LATS1: (cell type enhanced, 255.2 nCPM)
- ENSG00000267318: (group enriched, 280.6 nCPM)
- SYNPO (synaptopodin): (cell type enhanced, 70.9 nCPM)
- PARG: (cell type enhanced, 416.7 nCPM)
- P4HA3 (prolyl 4-hydroxylase subunit alpha 3): (cell type enhanced, 67.5 nCPM)
- ZFYVE19 (zinc finger FYVE-type containing 19): (cell type enhanced, 66.5 nCPM)
- TMEM178B (transmembrane protein 178B): (cell type enhanced, 750.0 nCPM)
- AQP7: (cell type enhanced, 449.9 nCPM)
- DEFB131B: (cell type enhanced, 4.5 nCPM)
- ZNF671: (cell type enhanced, 26.8 nCPM)
- KCNA4: (cell type enhanced, 9.6 nCPM)
- ENSG00000249967: (cell type enhanced, 96.2 nCPM)
- TMEM200B: (cell type enhanced, 18.3 nCPM)
- NUAK1: (cell type enhanced, 85.3 nCPM)
- KY (kyphoscoliosis peptidase): (cell type enhanced, 116.6 nCPM)
- TTC23 (tetratricopeptide repeat domain 23): (cell type enhanced, 230.0 nCPM)
- TSPAN32: (cell type enhanced, 36.9 nCPM)
- TAPBPL: (cell type enhanced, 69.8 nCPM)
- TMEM223: (cell type enhanced, 217.6 nCPM)
- NECAB1: (cell type enhanced, 354.2 nCPM)
- CDPF1: (cell type enhanced, 15.3 nCPM)
- KIF5A: (cell type enhanced, 100.4 nCPM)
- GPR18: (cell type enhanced, 67.2 nCPM)
- MMP21: (cell type enhanced, 30.8 nCPM)
- TLDC2: (cell type enhanced, 21.0 nCPM)
- ENSG00000269590: (cell type enhanced, 18.2 nCPM)
- EFCAB13: (cell type enhanced, 173.6 nCPM)
- DUSP28: (cell type enhanced, 55.0 nCPM)
- USP45: (cell type enhanced, 366.8 nCPM)
- JSRP1: (group enriched, 210.2 nCPM)
- EXOC6B: (cell type enhanced, 1237.6 nCPM)
- ZNF41 (zinc finger protein 41): (cell type enhanced, 149.6 nCPM)
- MITF (melanocyte inducing transcription factor): (cell type enhanced, 930.7 nCPM)
- NUTM2A: (cell type enhanced, 4.2 nCPM)
- SLC60A2: (cell type enhanced, 795.6 nCPM)
- ZNF233: (group enriched, 57.1 nCPM)
- PROX1: (cell type enhanced, 220.4 nCPM)
- DOCK6 (dedicator of cytokinesis 6): (cell type enhanced, 132.0 nCPM)
- SH2B1: (cell type enhanced, 118.2 nCPM)
- CKMT2: (cell type enhanced, 254.4 nCPM)
- HEY2: (cell type enhanced, 156.2 nCPM)
- LIMS2: (cell type enhanced, 105.6 nCPM)
- TATDN1: (cell type enhanced, 284.8 nCPM)
- ASB10: (group enriched, 92.1 nCPM)
- SLC25A35: (cell type enhanced, 97.6 nCPM)
- NNT: (cell type enhanced, 795.4 nCPM)
- ADPRHL1: (group enriched, 186.5 nCPM)
- HYCC2: (cell type enhanced, 494.9 nCPM)
- EXOG: (cell type enhanced, 161.8 nCPM)
- SLC15A5: (cell type enhanced, 16.6 nCPM)
- MAP10: (cell type enhanced, 15.7 nCPM)
- CNTNAP3C: (cell type enhanced, 27.1 nCPM)
- ITGAD: (cell type enhanced, 77.4 nCPM)
- ESYT3: (cell type enhanced, 56.1 nCPM)
- CLCN6: (cell type enhanced, 133.8 nCPM)
- CASP5: (cell type enhanced, 34.3 nCPM)
- PDE4DIP: (cell type enhanced, 1132.7 nCPM)
- CDIN1: (cell type enhanced, 1644.5 nCPM)
- NEXN: (cell type enhanced, 889.8 nCPM)
- SKIDA1: (cell type enhanced, 15.7 nCPM)
- TNFRSF19: (cell type enhanced, 158.9 nCPM)
- GNPDA2: (cell type enhanced, 130.6 nCPM)
- ENSG00000260007: (cell type enhanced, 83.2 nCPM)
- NHLRC2: (cell type enhanced, 296.5 nCPM)
- MYH7: (group enriched, 2902.2 nCPM)
- RPL22: (cell type enhanced, 1138.9 nCPM)
- MBLAC1: (cell type enhanced, 24.3 nCPM)
- NINJ2: (cell type enhanced, 126.7 nCPM)
- DEUP1: (cell type enhanced, 80.4 nCPM)
- PPOX: (cell type enhanced, 77.9 nCPM)
- PTPN20: (cell type enhanced, 48.9 nCPM)
- ZPBP: (cell type enhanced, 979.3 nCPM)
- ZNF552: (cell type enhanced, 125.8 nCPM)
- LYSMD1: (cell type enhanced, 33.8 nCPM)
- DAPK2: (cell type enhanced, 281.1 nCPM)
- COX17: (cell type enhanced, 727.3 nCPM)
- DNAJB5: (cell type enhanced, 28.4 nCPM)
- SRR: (group enriched, 103.2 nCPM)
- CCNJ: (cell type enhanced, 79.1 nCPM)
- SPTB (spectrin beta, erythrocytic): (cell type enhanced, 127.8 nCPM)
- TPGS2: (cell type enhanced, 327.5 nCPM)
- ACADVL (acyl-CoA dehydrogenase very long chain): (cell type enhanced, 798.8 nCPM)
- CSDC2: (cell type enhanced, 118.3 nCPM)
- DCAF13: (cell type enhanced, 153.2 nCPM)
- PLBD1: (cell type enhanced, 180.6 nCPM)
- NMRK2: (group enriched, 140.2 nCPM)
- SLC7A6OS: (cell type enhanced, 636.3 nCPM)
- WNT8B: (cell type enhanced, 2.2 nCPM)
- KBTBD8: (cell type enhanced, 26.7 nCPM)
- ARL10 (ARF like GTPase 10): (cell type enhanced, 142.8 nCPM)
- SPDYE12: (cell type enhanced, 24.1 nCPM)
- CHKB: (cell type enhanced, 41.4 nCPM)
- TACC3: (cell type enhanced, 148.1 nCPM)
- OR6C2: (cell type enhanced, 2.6 nCPM)
- CC2D2B: (cell type enhanced, 261.9 nCPM)
- POPDC3: (cell type enhanced, 82.1 nCPM)
- LAMA2: (cell type enhanced, 4106.9 nCPM)
- LMAN1L: (cell type enhanced, 3.4 nCPM)
- MIP: (cell type enhanced, 1.4 nCPM)
- ALX4: (cell type enhanced, 5.1 nCPM)
- ZNF559-ZNF177: (cell type enhanced, 29.4 nCPM)
- GYPE: (cell type enhanced, 42.9 nCPM)
- RGPD1: (cell type enhanced, 41.8 nCPM)
- HHATL: (cell type enhanced, 16.8 nCPM)
- ASB18: (group enriched, 93.1 nCPM)
- CXCR5 (C-X-C motif chemokine receptor 5): (group enriched, 44.8 nCPM)
- LIPT2: (cell type enhanced, 50.7 nCPM)
- GATA6: (cell type enhanced, 182.6 nCPM)
- GDPGP1: (cell type enhanced, 4.6 nCPM)
- CHRM5 (cholinergic receptor muscarinic 5): (cell type enhanced, 78.1 nCPM)
- TMEFF2: (cell type enhanced, 1038.7 nCPM)
- RHOXF2: (cell type enhanced, 5.8 nCPM)
- STRADB: (cell type enriched, 1662.8 nCPM)
- MLIP: (group enriched, 2539.9 nCPM)
- ARMC5: (cell type enhanced, 45.6 nCPM)
- WDR73 (WD repeat domain 73): (cell type enhanced, 114.8 nCPM)
- DCLRE1B (DNA cross-link repair 1B): (cell type enhanced, 44.5 nCPM)
- PLPP7: (cell type enhanced, 84.4 nCPM)
- C3orf18: (group enriched, 53.3 nCPM)
- IL7: (cell type enhanced, 158.3 nCPM)
- APOBEC2: (cell type enhanced, 121.6 nCPM)
- TBC1D31: (cell type enhanced, 93.8 nCPM)
- PPARGC1A: (cell type enhanced, 469.7 nCPM)
- LDB3: (group enriched, 570.3 nCPM)
- CLEC20A: (cell type enhanced, 27.4 nCPM)
- HDDC2: (cell type enhanced, 334.3 nCPM)
- ENSG00000289809: (cell type enhanced, 105.0 nCPM)
- NUF2: (cell type enhanced, 194.3 nCPM)
- SLC26A1: (cell type enhanced, 10.3 nCPM)
- ZRSR2: (cell type enhanced, 181.9 nCPM)
- ZNF253: (cell type enhanced, 72.8 nCPM)
- FIRRM: (cell type enhanced, 88.9 nCPM)
- TRIM73: (cell type enhanced, 7.9 nCPM)
- ACSM6: (cell type enhanced, 28.1 nCPM)
- ITGB1BP2: (cell type enhanced, 4.9 nCPM)
- HRC: (cell type enhanced, 50.1 nCPM)
- ST8SIA5: (cell type enhanced, 107.9 nCPM)
- DCAF6: (cell type enhanced, 599.5 nCPM)
- TLCD4-RWDD3: (group enriched, 150.6 nCPM)
- PRRT3: (cell type enhanced, 43.4 nCPM)
- SNTA1: (cell type enhanced, 64.8 nCPM)
- COLEC10: (cell type enhanced, 15.9 nCPM)
- ZNF565: (cell type enhanced, 509.1 nCPM)
- ZNF575: (cell type enhanced, 13.2 nCPM)
- MYOCD: (group enriched, 489.8 nCPM)
- SLC12A7: (cell type enhanced, 27.0 nCPM)
- LRRN3: (cell type enhanced, 84.8 nCPM)
- VPS45: (cell type enhanced, 245.3 nCPM)
- SPHKAP: (group enriched, 465.7 nCPM)
- IDI2: (group enriched, 148.6 nCPM)
- ZNF132: (cell type enhanced, 29.2 nCPM)
- ZNF493: (cell type enhanced, 92.5 nCPM)
- DHFR2: (cell type enhanced, 42.7 nCPM)
- POLR1G: (cell type enhanced, 46.5 nCPM)
- POPDC2 (popeye domain cAMP effector 2): (group enriched, 81.5 nCPM)
- HIF1AN: (cell type enhanced, 118.8 nCPM)
- SLC41A1: (cell type enhanced, 351.3 nCPM)
- PSD3: (cell type enhanced, 1236.3 nCPM)
- S100G (S100 calcium binding protein G): (cell type enhanced, 3.4 nCPM)
- DND1: (cell type enhanced, 10.8 nCPM)
- ENSG00000283761: (cell type enhanced, 17.9 nCPM)
- PSD: (cell type enhanced, 108.4 nCPM)
- ENSG00000286235: (cell type enhanced, 4.3 nCPM)
- MYADML2: (cell type enriched, 33.5 nCPM)
- CEMP1: (cell type enhanced, 9.1 nCPM)
- TSTD3P: (cell type enhanced, 461.0 nCPM)
- ZBED5: (cell type enhanced, 243.8 nCPM)
- ZNF814: (cell type enhanced, 211.3 nCPM)
- CCDC192: (cell type enhanced, 93.7 nCPM)
- PDLIM5: (cell type enhanced, 2747.2 nCPM)
- SPATA1: (cell type enhanced, 250.7 nCPM)
- ZCWPW2: (cell type enhanced, 77.8 nCPM)
- AL161785.2: (cell type enhanced, 21.1 nCPM)
- SLC4A3: (group enriched, 124.8 nCPM)
- GATA4: (cell type enhanced, 18.3 nCPM)
- PPP1R17: (group enriched, 48.5 nCPM)
- HVCN1: (cell type enhanced, 105.0 nCPM)
- NMUR2: (cell type enhanced, 21.6 nCPM)
- PHACTR1: (cell type enhanced, 1321.1 nCPM)
- MICAL3: (cell type enhanced, 429.5 nCPM)
- SYN3: (cell type enhanced, 977.1 nCPM)
- DTWD2: (cell type enhanced, 214.0 nCPM)
- CENPN: (cell type enhanced, 58.6 nCPM)
- NPR3: (cell type enhanced, 73.6 nCPM)
- SEL1L2: (cell type enhanced, 118.2 nCPM)
- KCNMB3: (cell type enhanced, 18.9 nCPM)
- ZNF418: (cell type enhanced, 22.2 nCPM)
- GRXCR2 (glutaredoxin and cysteine rich domain containing 2): (cell type enriched, 150.6 nCPM)
- ADRA1A: (cell type enhanced, 204.8 nCPM)
- CYP3A7-CYP3A51P: (group enriched, 11.1 nCPM)
- REPIN1: (group enriched, 2.7 nCPM)
- PPFIBP1: (cell type enhanced, 560.6 nCPM)
- YARS2: (cell type enhanced, 115.7 nCPM)
- NLRC3: (cell type enhanced, 96.9 nCPM)
- RBM4B: (cell type enhanced, 166.1 nCPM)
- ME3: (cell type enhanced, 202.1 nCPM)
- CUL4B (cullin 4B): (cell type enhanced, 144.1 nCPM)
- ZNF585B: (cell type enhanced, 14.8 nCPM)
- ZNF584: (cell type enhanced, 53.7 nCPM)
- CPHXL: (cell type enhanced, 10.3 nCPM)
- RAD52: (cell type enhanced, 113.9 nCPM)
- BTBD18: (cell type enhanced, 46.6 nCPM)
- C1QTNF8: (cell type enhanced, 4.7 nCPM)
- TMEM182 (transmembrane protein 182): (cell type enhanced, 239.2 nCPM)
- MYO18B: (group enriched, 732.2 nCPM)
- JAM2: (cell type enhanced, 93.0 nCPM)
- WDPCP: (cell type enhanced, 2295.1 nCPM)
- ENSG00000285655: (cell type enhanced, 17.1 nCPM)
- C4orf51: (cell type enhanced, 71.4 nCPM)
- DNAH3 (dynein axonemal heavy chain 3): (cell type enhanced, 96.6 nCPM)
- MTHFD1: (cell type enhanced, 151.7 nCPM)
- SACS: (cell type enhanced, 472.3 nCPM)
- MAST4: (cell type enhanced, 1832.6 nCPM)
- TRAK2: (cell type enhanced, 306.7 nCPM)
- ART4: (cell type enhanced, 26.5 nCPM)
- LRRC37A: (cell type enhanced, 28.4 nCPM)
- LACC1: (group enriched, 64.0 nCPM)
- DSC1: (group enriched, 44.7 nCPM)
- FBXO40: (group enriched, 428.3 nCPM)
- FMO5: (cell type enhanced, 237.9 nCPM)
- FRMD7: (cell type enhanced, 1.6 nCPM)
- ZNF225: (cell type enhanced, 39.4 nCPM)
- ASCC1: (cell type enriched, 656.8 nCPM)
- NCAM1: (cell type enhanced, 1069.7 nCPM)
- SPINK9: (cell type enriched, 90.5 nCPM)
- ASB1: (cell type enhanced, 52.8 nCPM)
- MEIOC: (cell type enhanced, 76.3 nCPM)
- SSUH2: (cell type enhanced, 125.6 nCPM)
- SCIMP: (cell type enhanced, 64.7 nCPM)
- SPATC1: (group enriched, 206.4 nCPM)
- ENOX1: (cell type enhanced, 333.9 nCPM)

Gene class: Elevated expression in Cardiomyocytes (cell type)
